Organism: Homo sapiens
Source: Harmonizome dataset NURSA Protein Complexes
Set type: protein complex
Association: protein-protein complex associations by identification of protein in complex recovered using IP-MS
Measurement: protein complex by immuno-precipitation followed by mass spectrometry

Genes (74):
RBMX, SRRM2, RUVBL1, SYNCRIP, TUBB4B, RAB11FIP5, EEF1A1, TCOF1, DKC1, EXOSC4, RBM39, RPL7, DCD, EXOSC2, RPS2, NFYA, TOP2A, RPS3, ACTB, TUBB, RPL14, SACK1G, PBRM1, PSME3, H1-10,
UBQLN1, ZFC3H1, TOP2B, DDX21, PLOD3, RFC2, CBR1, DSP, RPL8, ALYREF, HSPA1A, CCDC82, PABPN1, RPS4X, EXOSC6, PRPF19, RBM26, DDX5, CDC5L, HSPA5, EXOSC3, HNRNPC, TUBA1C, ZBTB14, NPM1,
LMNA, RPL13, RUVBL2, EXOSC9, UBE2O, MTREX, HP1BP3, RPLP0, AHNAK, HSPA8, NUMA1, HNRNPU, RPL4, RBM27, EXOSC10, MKI67, PABPC3, SLTM, RFC4, RPS3A, RPL7A, HSPB1, RPS8, CLCF1

Gene list: BL5008 (RBM26)
